# GO0050830 defense response to gram positive bacterium

Organism: Homo sapiens
Source: miEAA, miRWalk GO mature

microRNAs (27):
hsa-miR-126-3p hsa-mir-186 hsa-miR-26a-5p hsa-miR-203a-3p hsa-let-7a-5p hsa-miR-19b-3p hsa-miR-105-5p hsa-miR-186-5p hsa-miR-16-5p hsa-miR-126-5p hsa-miR-124-3p hsa-miR-22-3p hsa-miR-23a-3p hsa-miR-98-5p hsa-miR-145-5p hsa-miR-26b-5p hsa-miR-221-3p hsa-miR-19a-3p hsa-miR-146a-5p hsa-miR-365a-3p hsa-miR-21-5p hsa-miR-335-5p hsa-miR-155-5p hsa-miR-1-3p hsa-miR-150-5p
hsa-miR-200c-3p hsa-miR-106b-5p
